# adult olfactory receptor neuron Or98a

Organism: Drosophila melanogaster
Source: Alliance of Genome Resources curated wild-type expression

Adult olfactory receptor neuron (ORN) that expresses Or98a (Benton et al., 2025). Its dendrite transduces signals from antennal basiconic sensillum ab7 and it responds to esters, alcohols and ketones (Benton et al., 2025). Its axon innervates antennal lobe glomerulus VM5v, bilaterally (Benton et al., 2025). It develops from an Nab precursor (Benton et al., 2025). There are approximately 9-12 of these cells on each side (Grabe et al., 2016; Benton et al., 2025).

Genes expressed here (2):
- Or98a (Odorant receptor 98a): (adult stage, RNA in situ) PMID:16139208; (adult stage, in situ reporter) PMID:16139209; 1 more
- rn (rotund): (adult stage, in situ reporter) PMID:24268416

Identifier: FBbt:00067062
Synonyms: adult ORN Or98a; odorant receptor neuron Or98a; ORN (Or98a); ORN ab7A; ORN_VM5v
Parent terms: is a antennal olfactory receptor neuron of basiconic sensillum; is a bilateral antennal lobe receptor neuron
